# olefinic compound metabolic process

Organism: Mus musculus
Source: Gene Ontology annotations
Aspect: biological process
Evidence codes: IEA electronic annotation

The chemical reactions and pathways involving an olefinic compound, any compound which contains a carbon-carbon double bond (aka C=C).

Genes annotated directly (1):
- Cyp21a1 (cytochrome P450, family 21, subfamily a, polypeptide 1): involved in, IEA

Further genes annotated to more specific terms (185):
Abca4, Adh1, Adh4, Adh6a, Adh6b, Adh7, Afp, Ahr, Akr1b1, Akr1b10, Akr1b7, Akr1b8, Akr1c13, Akr1c18, Akr1c19, Akr1c21, Akr1c6, Aldh1a1, Aldh1a2, Aldh1a3, Aldh8a1, Alox12, Alox12b, Alox12e, Alox15,
Alox5, Alox8, Aloxe3, Awat2, Bco1, Bco2, Cacna1h, Cel, Ces1a, Ces1b, Ces1c, Ces1d, Ces1e, Ces1f, Ces1g, Ces1h, Ces2a, Ces2c, Ces2e, Ces2g, Ces2h, Cthrc1, Cyp11a1, Cyp11b1, Cyp11b2,
Cyp17a1, Cyp19a1, Cyp1a1, Cyp1a2, Cyp1b1, Cyp2a12, Cyp2a4, Cyp2a5, Cyp2b10, Cyp2b19, Cyp2b23, Cyp2b9, Cyp2c23, Cyp2c29, Cyp2c37, Cyp2c38, Cyp2c39, Cyp2c40, Cyp2c50, Cyp2c54, Cyp2c55, Cyp2c65, Cyp2c66, Cyp2c67, Cyp2c68,
Cyp2c69, Cyp2c70, Cyp2d10, Cyp2d11, Cyp2d22, Cyp2d26, Cyp2d34, Cyp2d9, Cyp2e1, Cyp2f2, Cyp2j11, Cyp2j12, Cyp2j13, Cyp2j5, Cyp2j6, Cyp2j7, Cyp2j8, Cyp2j9, Cyp2s1, Cyp2t4, Cyp2u1, Cyp46a1, Cyp4a10, Cyp4a12a, Cyp4a12b,
Cyp4a14, Cyp4a29, Cyp4a30b, Cyp4a31, Cyp4a32, Cyp4f14, Cyp4f15, Cyp4f18, Cyp4f40, Dagla, Daglb, Dapl1, Dgat1, Dgat2, Dhrs2, Dhrs3, Dhrs4, Dhrs7, Dhrs7l, Dhrs9, Ednrb, Ephx1, Ephx2, Fabp1, Fads1,
Gpx1, Gpx4, Grin1, Gstm7, Gstp1, Gstp2, Gstp3, Hpgds, Hsd11b2, Hsd17b1, Hsd17b3, Hsd17b6, Hsd3b1, Inhba, Lipe, Lrat, Mgll, Mgst3, Pla2g2f, Pla2g4a, Plb1, Pnlip, Pnpla2, Pnpla8, Prxl2b,
Ptgds, Ptges, Ptges2, Ptges3, Ptgis, Ptgs1, Ptgs2, Rbp1, Rbp4, Rdh1, Rdh10, Rdh11, Rdh12, Rdh13, Rdh14, Rdh16, Rdh16f2, Rdh19, Rdh5, Rdh7, Rdh8, Rdh9, Retsat, Rpe65, Scnn1b,
Sco1, Scp2, Sdr16c5, Sdr9c7, Sigmar1, Sphk1, Srd5a1, Srd5a2, Stard3, Stat5b

Identifier: GO:0120254
Synonyms: alkene substituted compound metabolic process; alkene substituted compound metabolism
Parent terms: is a metabolic process
Child terms with annotated genes: arachidonate metabolic process (89); aldosterone metabolic process (5); cortisol metabolic process (8); progesterone metabolic process (14); retinol metabolic process (64); retinal metabolic process (16); linoleic acid metabolic process (30); olefinic compound biosynthetic process (15); olefinic compound catabolic process (2); olefin metabolic process (1)
